Regulator: mmu-miR-758-3p
Species: Mus musculus
Database: RegNetwork

Targets (217):
Tmem178, Rap1b, Ube2j2, Vezf1, Lmnb1, Zbtb44, Scart1, Rchy1, Dock3, Tcf23, Dst, Arid1b, Zfp503, Smarcal1, Gpr174, Add1, Utp15, Tuba1a, Fbrs, Myocd, Dpp4, Dtna, Srsf10, Fbxl20, Mbnl3,
Bach2, Bptf, Mepe, Sugp1, Ppp1r17, Ppwd1, Kdm6a, Fbn1, Pcnx3, Ddx5, Khdc4, Osgin1, Stab1, Kbtbd13, Gata2, Isoc2b, Rnf138, Adam23, Snx27, Tet3, Cyp7b1, Slc24a2, Tspyl2, Inmt, Pcdh11x,
Neurog2, Entpd7, Mbd1, Spsb4, C77370, Epc1, Tbcel, Asxl2, Hic2, Itga9, Jmjd8, Abcb7, Wtap, Ptgr3, Spin1, Klhl31, Dgke, Slc25a1, Tnc, Lrrc10, Hlf, Herc2, Dnai4, Ddx3x, Zscan12,
Eea1, Mbnl1, Hnrnpa1, Camk2n1, Ube2e2, Cul4b, Litaf, Zfpm2, Nf2, Tbc1d8b, Nin, Galnt14, Rad52, Rere, B3gnt9, Ilk, Pdzd7, Meis2, Ssh3, Rsu1, Cntnap1, Zbtb7a, Pum2, Qrfp, Il1rapl2,
Ndel1, Foxk2, Slc15a3, Gnpat, Cnnm4, Tyro3, Sprr1b, Cacng5, Ahcy, Khsrp, Cbx5, Bmp7, Usp15, Olfml1, Rgl1, Cse1l, Bambi, Cmpk1, Melk, Jag1, Gad2, Erc1, Tfrc, Antxr2, Tmem229b,
Hsd11b1, BC024479, Msantd3, 1600012H06Rik, Spink6, Zc3h14, Nsun5, Irx2, Vrtn, Notch2, Ercc1, Fkbp15, Qtman, Nr3c1, Smarcd1, Tesk1, Acaca, Rnf103, Tanc2, Lin7a, Pgrmc1, Tbx4, Cnga4, Cartpt, Mtus2,
Epgn, Cacna1b, Cep15, Pdgfd, Ints2, Ino80d, Map3k12, Ring1, Tnfrsf12a, Gphb5, Liph, Stxbp1, Csnk1g1, Cpeb1, Fli1, Zbtb8b, Ptprj, 4930579C12Rik, Fbrsl1, Reep1, Sun2, Plppr1, Apbb2, Josd1, Eif1,
Slc36a2, Ctss, Bcl11b, Nr1h2, Zmat2, Zdhhc16, Abca1, Atg4a, Trp53i11, Bltp1, Kcnf1, Zfhx4, Kank4, Rnls, Twf2, Rims2, Rwdd4a, Zbtb37, Septin8, Tsc22d2, Prelid1, Cnksr2, Ap3d1, Pigu, Synm,
Agbl5, Jade2, Mrpl27, Bicra, Tle1, 2310022B05Rik, Zfhx3, Ppp1r14c, Sestd1, Frmd4b, Srf, Pamr1, Hspa4, Klf15, Cep57, Cmtm3, Zfp65
